Organism: Xenopus tropicalis
Source: Gene Ontology annotations
Aspect: molecular function
Evidence codes: IBA biological aspect of ancestor

Genes annotated directly (1):
- sec61a1 (Sec61 translocon alpha 1 subunit): enables, IBA

Further genes annotated to more specific terms (10):
kdelr1, kdelr2, kdelr3, pex19, pex5, pex5l, pex7, srp14, srp54, srp68

GO term: signal sequence receptor activity
Binding to a signal sequence, a short stretch of amino acids found in a protein that acts as a signal for its proper localization in the cell.
Identifier: GO:0005048
Parent terms: is a molecular_function
Child terms with annotated genes: peroxisome signal sequence receptor activity (4); endoplasmic reticulum signal sequence receptor activity (3); ER lumen protein retrieval receptor activity (3)
